Organism: Saccharomyces cerevisiae S288C
Source: Saccharomyces Genome Database phenotype annotations

Genes whose perturbation gives this phenotype (2):
- PAH1 (phosphatidate phosphatase PAH1): null, classical genetics, SC-0.2% glucose, increased sensitivity to antidepressant drug sertraline, and complete growth inhibition at 200 μM PMID:39577771
- CHS5 (Chs5p): null, classical genetics, significantly more sensitive with and IC50 of 6.60 +/- 0.33 mM compared to 8.16 +/- 0.19 mM in wt ce PMID:33978245

Phenotype: resistance to chemicals: decreased (sertraline)
Parent terms: is a resistance to chemicals: decreased
